Organism: Danio rerio
Source: Alliance of Genome Resources disease annotations
Evidence codes: IEA electronic annotation

Associated genes (3):
- cdkn1bb (cyclin dependent kinase inhibitor 1Bb): implicated via orthology, IEA based on Cdkn1b (Rno)
- ghrl (ghrelin and obestatin prepropeptide): marker via orthology, IEA based on Ghrl (Rno)
- max (myc associated factor X): implicated via orthology, IEA based on MAX (Hsa)

Further genes annotated to more specific terms (6):
- cdkn1ba (cyclin dependent kinase inhibitor 1Ba)
- fgf2 (fibroblast growth factor 2)
- men1
- prlra (prolactin receptor a)
- prlrb (prolactin receptor b)
- ret (ret proto-oncogene receptor tyrosine kinase)

Disease: multiple endocrine neoplasia
A syndrome that is characterized by tumors in at least two endocrine glands.
Identifier: DOID:3125
Synonyms: ENDOCRINE NEOPLASIA; familial endocrine adenomatoses; familial endocrine adenomatosis; multiple endocrine adenomatoses; multiple endocrine adenomatosis; multiple endocrine adenopathies
Parent terms: is a Multiple Primary Neoplasms; is a Hereditary Neoplastic Syndromes; is a Endocrine Gland Neoplasms
Child terms with annotated genes: multiple endocrine neoplasia type 2A (3); multiple endocrine neoplasia type 4 (2); multiple endocrine neoplasia type 2B (1); multiple endocrine neoplasia type 1 (2)
